Organism: Homo sapiens
Source: Probes & Drugs

Targets (10):
- AURKA (aurora kinase A): biochemical pActivity 6.42
- FGFR1 (fibroblast growth factor receptor 1): inhibitor, modulator; biochemical pActivity 8.73; cellular pActivity 7.64
- FGFR2 (fibroblast growth factor receptor 2): inhibitor; biochemical pActivity 8.3; cellular pActivity 7.78
- FGFR3 (fibroblast growth factor receptor 3): inhibitor; biochemical pActivity 8.3; cellular pActivity 8.4
- FGFR4 (fibroblast growth factor receptor 4): inhibitor; biochemical pActivity 6.78; cellular pActivity 7.08
- IGF1R (insulin like growth factor 1 receptor): inhibitor; biochemical pActivity 6.24
- KDR (kinase insert domain receptor): inhibitor; biochemical pActivity 7.62
- RIPK1 (receptor interacting serine/threonine kinase 1): biochemical pActivity 7.92
- RIPK2 (receptor interacting serine/threonine kinase 2): biochemical pActivity 6.59
- RIPK3 (receptor interacting serine/threonine kinase 3): biochemical pActivity 5.0

Compound: ABSK-091
